defecation missing motor steps
Caenorhabditis elegans, WormBase phenotype annotations

Animals lack one or more of the stereotyped muscle contractions that result in defecation compared to control. In C. elegans these contractions include posterior body contraction (pBoc), anterior body contraction (aBoc), expulsion of gut contents by enteric muscle contraction (Emc) and opening of anus (Exp).

Identifier: WBPhenotype:0000391
Parent terms: is a defecation variant
Child terms with annotated genes: no expulsion defecation (1); aboc expulsion missing (6)

Genes whose perturbation gives this phenotype (5):
- flr-1 (amiloride-sensitive sodium channel family protein): (allele) WBPaper00038347; (allele) WB:WBVar00242487
- flr-4 (Serine/threonine-protein kinase flr-4): (allele) WBPaper00038347
- inx-16 (Innexin-16): (RNAi) WBPaper00031001
- syx-3 (Putative syntaxin-3): (allele) WBPaper00032376
- unc-31 (Calcium-dependent secretion activator): (allele) WBPaper00030754

Further genes annotated to more specific terms (7):
aex-1, aex-2, aex-3, aex-4, aex-5, aex-6, vav-1
